Disease: Neurodevelopmental delay
Species: Homo sapiens
Database: DisGeNET, curated associations
UMLS: C4022738
Class: Finding

Associated genes (7):
- CARS1 (cysteinyl-tRNA synthetase 1): score 0.30; GENOMICS_ENGLAND; 1 papers
- RAC3 (Rac family small GTPase 3): score 0.30; GENOMICS_ENGLAND; 1 papers
- THRA (thyroid hormone receptor alpha): score 0.30; GENOMICS_ENGLAND; 1 papers
- NSD2 (nuclear receptor binding SET domain protein 2): score 0.30; GENOMICS_ENGLAND; 1 papers
- MSL3 (MSL complex subunit 3): score 0.30; GENOMICS_ENGLAND; 1 papers
- KCNK4 (potassium two pore domain channel subfamily K member 4): score 0.30; GENOMICS_ENGLAND; 1 papers
- MYSM1 (Myb like, SWIRM and MPN domains 1): score 0.30; GENOMICS_ENGLAND; 1 papers
